Organism: Caenorhabditis elegans
Source: Gene Ontology annotations
Aspect: biological process
Evidence codes: IBA biological aspect of ancestor; IEA electronic annotation

Genes annotated directly (1):
- kars-1 (Lysine--tRNA ligase): involved in, IEA; IBA

GO term: lysyl-tRNA aminoacylation
The process of coupling lysine to lysyl-tRNA, catalyzed by lysyl-tRNA synthetase. The lysyl-tRNA synthetase is a class-II synthetase. The activated amino acid is transferred to the 3'-OH group of a lysine-accetping tRNA.
Identifier: GO:0006430
Parent terms: is a tRNA aminoacylation for protein translation
